Set: Limb reduction defect
Species: Homo sapiens
Database: Enrichr library Rare Diseases GeneRIF Gene Lists
Set type: genes associated with a disease
Resource: https://www.ncbi.nlm.nih.gov/gene/about-generif

Genes (23):
- AQP4 (aquaporin 4)
- ARHGAP31 (Rho GTPase activating protein 31)
- BHLHA9 (basic helix-loop-helix family member a9)
- COG7 (component of oligomeric golgi complex 7)
- DLL4 (delta like canonical Notch ligand 4)
- DPAGT1 (dolichyl-phosphate N-acetylglucosaminephosphotransferase 1)
- DYSF (dysferlin)
- ESCO2 (establishment of sister chromatid cohesion N-acetyltransferase 2)
- FHL2 (four and a half LIM domains 2)
- FLVCR1 (FLVCR choline and heme transporter 1)
- FMN1 (formin 1)
- GREM1 (gremlin 1, DAN family BMP antagonist)
- LMNA (lamin A/C)
- NOTCH1 (notch receptor 1)
- SGCA (sarcoglycan alpha)
- SGCB (sarcoglycan beta)
- SGCD (sarcoglycan delta)
- SGCG (sarcoglycan gamma)
- SLC12A1 (solute carrier family 12 member 1)
- TBX3 (T-box transcription factor 3)
- TBX5 (T-box transcription factor 5)
- TP63 (tumor protein p63)
- TRAPPC11 (trafficking protein particle complex subunit 11)
